Organism: Drosophila melanogaster
Source: FlyEnrichr library GO Biological Process 2018
Set type: genes annotated to a Gene Ontology biological process

Genes (17):
ari-1, CG32847, rdx, CG12362, CG5087, CG33144, lmgA, Roc1b, CG8141, park, ari-2, Roc1a, CG3356, sordd2, Roc2, sordd1, Cul3

Gene list: protein ubiquitination involved in ubiquitin-dependent protein catabolic process (GO:0042787)
